Organism: Homo sapiens
Source: Harmonizome dataset DisGeNET Gene-Disease Associations
Set type: disease
Association: gene-disease associations curated from genetic association studies
Measurement: genetic association by data aggregation from genome-wide association and other genetic association studies

Genes (9):
SCT, CRH, TAC1, VIP, IFNA1, NPY, MEN1, SST, TH

Gene set: Pancreatic Cholera
Link: https://www.disgenet.org/browser/0/1/0/C0086768
